ZNF705E (zinc finger protein 705E, pseudogene)
Homo sapiens, ChEA3 tissue library, lung

Content: genes co-expressed with the factor in samples of this tissue

Co-expressed genes (300):
RP11-119D9.4, ZNF705A, MTCO1P6, LGALS17A, CLEC19A, BTNL10P, ESRRAP2, AGAP14P, RP11-1305N21.3, RP11-211N8.3, RP11-9L18.2, ANKRD20A17P, MYH7, AC018735.1, KCNK4, RP11-343C2.9, NIPA2P1, ACSM5P1, UMOD, LYPD8, TSSK2, DPPA3P2, RP11-690C23.3, AC073135.8, CICP6,
SPAAR, RP11-160N1.11, TDH, AC005779.2, OR7E13P, GRIFIN, RP11-141C7.2, AGAP10P, HNRNPA1P7, REG3G, CTD-2285G11.1, RP11-374M1.9, AC009120.3, DCST1, HCG22, CTC-312O10.2, TRIM26BP, RP11-84A14.6, RP11-741G21.1, CYP4A26P, RP11-131M6.1, DEFB109B, CLDN34, FAM25BP, AC131097.4,
HSD3BP4, RP11-481L19.3, RP11-756A22.7, GPR79P, RP13-210D15.4, OR6U2P, CTB-161M19.2, RP11-672F9.1, RP13-228J13.10, XX-FW81066F1.2, RP11-402G3.5, ANKRD18CP, PARGP1, RP11-481L19.2, RP11-403I13.4, BCRP1, FXYD6-FXYD2, RP11-508N22.9, LGALS9DP, FAM238A, GS1-259H13.13, AC244489.1, AC090774.2, IFITM4P, RP11-402G3.3,
AC007272.3, FAM74A3, MRPL35P3, OR10AB1P, AHCYP2, OR5BK1P, COX7BP2, RP11-403I13.9, CCL27, OR8T1P, RP11-586K12.13, OR5E1P, BMS1P21, CTC-250P20.2, RP1-172H20.4, GOLGA8M, OR7E101P, AL450992.6, AC004381.8, PTP4A1P6, AC055876.1, RP11-848G14.2, FAM25A, RP11-15B24.3, RP11-236F9.2,
AQP2, MED28P8, GPAA1P1, RP11-1281K21.2, RP11-727A23.8, RP11-613H2.1, AC073464.7, SPINK7, ETDB, PDZK1P1, RP3-511B24.5, CCDC196, RP11-346J10.2, RP5-937E21.8, PFN1P4, OR56B4, OR52H2P, GS1-124K5.8, RP11-690I21.3, RP11-644F5.15, OR52V1P, RPL7L1P2, OR2A42, RP11-645C24.4, KRT18P60,
TEX21P, RPL23AP34, ENPP7P5, OR5BA1P, RP11-303G3.6, RP11-477J21.2, ANKRD62P1, OR5BT1P, AGAP7P, BP-2171C21.2, RP11-166N6.3, OOSP1, SLC5A10, RP11-368M16.7, RP13-644M16.4, RP11-576N17.3, PRSS51, OR6E1P, OR2A1, AC007283.4, ENPP7P7, PGBD4P3, NUP210P3, SIGLEC22P, HCG27,
AC018804.6, RP5-1173I20.1, TPTE2P6, RP11-111F5.5, RP13-210D15.9, RP11-100G15.12, RP11-605P22.1, CYP2G1P, C14orf180, BMS1P3, AGAP13P, RP11-752G15.4, RP11-403P17.5, RP11-113C12.4, GXYLT1P4, AC010980.2, LY6L, BMS1P7, RP11-382B18.5, RHOXF1P1, RP11-322N21.2, AC010642.2, RP11-23J9.7, CTD-2666L21.1, GLUD2,
PLGLA, AC093063.2, RP11-506K19.1, YTHDF3, CDRT15, SULT1A3, AC213203.1, RP11-343C2.7, SPATA20P1, TBC1D26, RPS4XP9, ULK4P2, RP11-157L3.6, CR848007.2, CSPG4P5, RP11-551L14.8, RP11-192N10.2, RPS10P14, RNF186, RP11-262H14.11, RP11-505K9.4, BMS1P17, KRT8P47, CTD-2207L17.1, DPYS,
RP11-702H23.2, DRC11L, RP11-795F19.5, FAM151A, DPPA2P4, UGT2B10, PKD1L3, RP11-274B21.13, TUBA3E, ENPP7P4, OR2C3, CTD-2649C14.1, RP11-454P7.3, RP11-231C14.6, PLGLB2, RP11-123K3.4, PFN1P6, SEC22B, PPP1R2P4, RP11-369J21.13, IGHE, PFN1P8, RP11-23J9.6, VENTXP6, OR6F1,
PCBP2P1, ADAM21, TSSK1B, CD99P1, LINC02881, PFN1P3, HMGN2P28, PDE4DIPP4, RPL23AP51, RSU1P3, KRTAP5-2, DEFB109A, RP4-665N4.4, CTD-2313N18.7, IQCH, PPP1R2P1, MBL3P, RP11-686G8.1, AC007389.1, GKN3P, RP11-346M5.1, VPS11, RP11-182J1.14, RP11-106M3.2, LAP3,
RP11-73B2.6, RP11-574E24.3, HMGN2P38, AC243587.1, HMGN2P5, RP11-184J23.2, AC114737.3, SIGLEC10, RP11-986G18.3, RP11-266K4.1, MUC22, RP11-340E6.1, MT1DP, RP11-250H24.2, NBPF7P, AL365273.1, ACKR5, MEI4, RP11-1280N14.3, RP11-50E11.2, AC005041.11, SEPTIN14P19, RPS21P4, MRPS6P2, C5orf67,
FAM90A2P, AC007875.2, WASHC2FP, RPL23AP1, TNNI3K, IDSP1, CLCP1, RP11-206L10.8, CSPG4P13, DPPA2P3, RP11-353N4.5, CYP4F60P, KNG1, RP11-74M13.5, AC005822.1, BMS1P4, MYOT, TRGV1, CTC-527H23.1, RP11-495P10.10, AP005242.1, CYP4F25P, GJA9, RP11-69H7.2, DEFB109D
